RNA splicing
Danio rerio, Gene Ontology annotations

The process of removing sections of the primary RNA transcript to remove sequences not present in the mature form of the RNA and joining the remaining sections to form the mature form of the RNA.

Identifier: GO:0008380
Parent terms: is a RNA processing
Child terms with annotated genes: RNA splicing, via transesterification reactions (126); RNA splicing, via endonucleolytic cleavage and ligation (9)
Aspect: biological process
Evidence codes: IBA biological aspect of ancestor; IDA direct assay; IEA electronic annotation; IMP mutant phenotype; ISS sequence or structural similarity

Genes annotated directly (6):
- lsm8 (LSM8 homolog, U6 small nuclear RNA associated): acts upstream of or within, IMP PMID:27880902
- magoh (mago homolog, exon junction complex subunit): involved in, IEA; IBA
- ncbp2 (nuclear cap binding protein subunit 2): involved in, ISS
- rbfox1l (RNA binding fox-1 homolog 1, like): acts upstream of or within, IDA PMID:12574126
- scnm1 (sodium channel modifier 1): involved in, IEA; IBA
- snapc3 (small nuclear RNA activating complex, polypeptide 3): acts upstream of or within, IMP PMID:27880902

Genes annotated directly: involved in, IBA (6):
- rbm8a (RNA binding motif protein 8A)
- wbp11 (WW domain binding protein 11)
- smu1a (SMU1 DNA replication regulator and spliceosomal factor a)
- gpatch11 (G-patch domain containing 11)
- acin1b (apoptotic chromatin condensation inducer 1b)
- smu1b (SMU1 DNA replication regulator and spliceosomal factor b)

Genes annotated directly: involved in, IEA (13):
- prpf18 (PRP18 pre-mRNA processing factor 18 homolog (yeast))
- prpf4ba (pre-mRNA processing factor 4Ba)
- rnpc3 (RNA-binding region (RNP1, RRM) containing 3)
- rp9 (RP9 pre-mRNA splicing factor)
- slu7 (SLU7 homolog, splicing factor)
- snrnp27 (small nuclear ribonucleoprotein 27 (U4/U6.U5))
- snrpd2 (small nuclear ribonucleoprotein D2 polypeptide)
- srsf10a (serine and arginine rich splicing factor 10a)
- srsf1a (serine and arginine rich splicing factor 1a)
- srsf1b (serine and arginine rich splicing factor 1b)
- tardbpa (TAR DNA binding protein a)
- u2af2a (U2 small nuclear RNA auxiliary factor 2a)
- u2af2b (U2 small nuclear RNA auxiliary factor 2b)

Further genes annotated to more specific terms (122):
aqr, bcas2, bud13, bud31, cactin, casc3, cdc5l, celf1, celf2, celf3a, celf3b, celf4, cfap410, cirbpb, clasrp, clp1, coil, crnkl1, cwc15, cwc22, cwf19l1, cwf19l2, dbr1, ddx17, ddx23,
ddx39aa, ddx39b, ddx41, ddx46, ddx5, dhx32b, dhx40, dhx8, eif4a3, gcfc2, gemin2, gemin6, gemin7, gpkow, hnrnpa3, hnrnpua, hnrnpub, hnrnpul1l, ilf3b, khdc4, lsm3, lsm6, lsm7, luc7l, mettl14,
mettl16, nova2, paxbp1, phf5a, prmt7, prpf31, prpf38a, prpf38b, prpf39, prpf6, prpf8, puf60a, puf60b, qki2, qkia, rbm10, rbm17, rbm22, rbm48, rbm5, rbm6, rbmx, rbmx2, rnps1, rsrc1,
rsrp1, rtcb, rtraf, sart3, scaf11, sde2, sf1, sf3a1, sf3b1, sf3b3, sf3b4, sfswap, si:ch211-107m4.1, si:ch211-114c17.1, si:ch211-220i18.4, si:dkey-86e18.1, si:dkeyp-104f11.2, si:dkeyp-118h3.6, smn1, snrnp200, snrnp35, snrpa1, snrpb2, snrpc, snrpe,
snrpg, srpk2, srpk3, srrm4, syf2, tfip11, trnau1apa, trnau1apb, trpt1, tsen15, tsen34, tslig1, tssc4, ubl5, usp4, wbp4, wdr83, yju2, yju2b, zcrb1, zgc:103692, zrsr2
